G protein-coupled receptor activity
Homo sapiens, Harmonizome dataset GO Molecular Function Annotations 2025

Link: http://amigo.geneontology.org/amigo/term/GO:0004930
Set type: molecular function
Association: gene-molecular function associations from curated gene annotations
Measurement: association by literature curation

Genes (260):
ACKR4, ADCYAP1R1, ADGRA1, ADGRB1, ADGRB2, ADGRB3, ADGRD1, ADGRD2, ADGRE1, ADGRE2, ADGRE3, ADGRE5, ADGRF1, ADGRF3, ADGRF4, ADGRF5, ADGRG1, ADGRG2, ADGRG3, ADGRG4, ADGRG5, ADGRG6, ADGRG7, ADGRL1, ADGRL2,
ADGRL3, ADGRL4, ADGRV1, ADORA1, ADORA2A, ADORA2B, ADORA3, APLNR, AREG, C3AR1, C5AR1, C5AR2, CALCRL, CASR, CCR7, CELSR2, CMKLR1, CMKLR2, CRHR1, CRHR2, CX3CR1, CXCR1, CXCR2, CXCR4, CXCR5,
CXCR6, CYSLTR1, CYSLTR2, DRD1, DRD2, DRD3, DRD5, ELOVL4, ESR1, F2R, F2RL1, F2RL2, F2RL3, FFAR1, FFAR2, FFAR3, FFAR4, FPR1, FPR2, FSHR, GABBR1, GABBR2, GALR1, GHRHR, GHSR,
GIPR, GLP2R, GNAT2, GNRHR, GPBAR1, GPER1, GPR101, GPR119, GPR12, GPR135, GPR141, GPR143, GPR146, GPR149, GPR15, GPR150, GPR151, GPR152, GPR156, GPR157, GPR161, GPR17, GPR171, GPR173, GPR174,
GPR176, GPR18, GPR183, GPR19, GPR20, GPR21, GPR22, GPR25, GPR26, GPR27, GPR3, GPR31, GPR32, GPR33, GPR34, GPR35, GPR37, GPR37L1, GPR39, GPR4, GPR42, GPR45, GPR50, GPR52, GPR55,
GPR6, GPR61, GPR62, GPR63, GPR65, GPR75, GPR78, GPR83, GPR85, GPR87, GPR88, GPRC6A, GRID1, GRM1, GRM2, GRM3, GRM4, GRM5, GRM6, GRM8, GRPR, HCAR1, HCAR2, HCAR3, HCRTR1,
HTR1E, KISS1R, LANCL1, LGR4, LGR5, LGR6, LHCGR, LPAR1, LPAR2, LPAR3, LTB4R, LTB4R2, MAS1L, MC1R, MC2R, MCHR1, MCHR2, MLNR, MRGPRD, MRGPRE, MRGPRF, MRGPRG, MRGPRX1, MRGPRX2, MRGPRX3,
MRGPRX4, MTNR1A, MTNR1B, NMUR1, NMUR2, NPBWR1, NPBWR2, NPFFR1, NPFFR2, NPR1, NPRL3, NPY, NPY4R2, NTSR1, NTSR2, OPN1LW, OPN1MW3, OPN1SW, OPN3, OPN4, OPN5, OPRD1, OPRK1, OPRL1, OPRM1,
OR1G1, OXER1, OXGR1, P2RY1, P2RY10, P2RY12, P2RY13, P2RY14, P2RY6, P2RY8, PAX8, PCDHA4, PCDHA6, PDGFRB, PDGFRL, PGR, PMPCB, PRLHR, PROKR1, PROKR2, PTAFR, PTGDR2, PTH1R, PTH2R, QRFPR,
RGL4, RHOD, RORB, RRH, RXFP1, RXFP2, RXFP3, RXFP4, S1PR1, S1PR2, S1PR3, S1PR4, S1PR5, SCTR, SLC39A9, SSTR3, SUCNR1, TAAR1, TAAR2, TAAR5, TAAR6, TAAR8, TAAR9, TAPT1, TAS1R1,
TAS1R2, TAS1R3, TAS2R60, TM2D1, TPRA1, TRHR, TSHR, UTS2R, VIPR1, VIPR2
